Phenotype: decreased tegmentum size
Species: Mus musculus
Database: Mouse Genome Informatics, Mammalian Phenotype annotations of single-gene genotypes
Description: reduced size of the floor of the midbrain which extends from the substantia nigra to the level of the cerebral aqueduct
Identifier: MP:0006102
Synonyms: reduced tegmentum size; thin tegmentum
Parent terms: is a abnormal tegmentum morphology

Genes whose perturbation gives this phenotype (1):
- Hipk2 (homeodomain interacting protein kinase 2): Hipk2<tm1Ejh>/Hipk2<tm1Ejh> PMID:17159989
